Gene list: preeclampsia
Species: Homo sapiens
Database: Harmonizome dataset GWASdb SNP-Phenotype Associations
Description: A hypertension occurring during pregnancy characterized by large amounts of protein in the urine (proteinuria) and edema, usually by the last trimester of pregnancy. (Human Disease Ontology, DOID_10591)
Link: http://jjwanglab.org/gwasdb/gwasdb2/gwasdb2/go_trait/HP:0100602
Set type: phenotype
Association: gene-phenotype associations by manual GWAS curation
Measurement: genetic association by data aggregation from genome-wide association and other genetic association studies

Genes (13):
- FGF14 (fibroblast growth factor 14)
- MYCBP2 (MYC binding protein 2)
- ZNF295-AS1 (ZNF295 antisense RNA 1)
- MCM8 (minichromosome maintenance 8 homologous recombination repair factor)
- INVS (inversin)
- ERP44 (endoplasmic reticulum protein 44)
- WWTR1 (WW domain containing transcription regulator 1)
- MUC22 (mucin 22)
- SFR1 (SWI5 dependent homologous recombination repair protein 1)
- RUNX1 (RUNX family transcription factor 1)
- LMNTD1 (lamin tail domain containing 1)
- ESRRG (estrogen related receptor gamma)
- ADRA1D (adrenoceptor alpha 1D)
